# folate:monoatomic anion antiporter activity

Organism: Canis lupus familiaris
Source: Gene Ontology annotations
Aspect: molecular function
Evidence codes: IEA electronic annotation

Enables the transfer of a solute or solutes from one side of a membrane to the other according to the reaction: Folate derivative (out) + anion (in) = folate derivative (in) + anion (out). The Reduced Folate Carrier (RCF(SLC19A1) acts by an antiport mechanism. RCF carries several folate derivatives: MTX, PMX, ratitrexed, pralatrexate, 5-methyl THF, and 5-formyl THF.

Genes annotated directly (1):
- SLC19A1 (solute carrier family 19 member 1): enables, IEA

Identifier: GO:0008518
Parent terms: is a monoatomic anion transmembrane transporter activity; is a folic acid transmembrane transporter activity; is a antiporter activity
